X-linked parkinsonism-spasticity syndrome
Danio rerio, Alliance of Genome Resources disease annotations

A movement disease characterized by slowly progressive development of parkinsonian features and variably penetrant spasticity that has material basis in hemizygous mutation in the ATP6AP2 gene on chromosome Xp11.4.

Identifier: DOID:0112105
Synonyms: X-linked parkinsonism with spasticity; XPDS
Parent terms: is a X-linked recessive disease; is a Parkinsonism
Evidence codes: IEA electronic annotation

Associated genes (1):
- atp6ap2 (ATPase H+ transporting accessory protein 2): implicated via orthology, IEA based on ATP6AP2 (Hsa)
